sterol homeostasis
Homo sapiens, Harmonizome dataset GO Biological Process Annotations 2025

Any process involved in the maintenance of an internal steady state of sterol within an organism or cell. (Gene Ontology, GO_0055092)

Link: http://amigo.geneontology.org/amigo/term/GO:0055092
Set type: biological process
Association: gene-biological process associations from curated gene annotations
Measurement: association by literature curation

Genes (82):
- APOM (apolipoprotein M)
- PNLIPRP1 (pancreatic lipase related protein 1)
- NPC1 (NPC intracellular cholesterol transporter 1)
- CAV1 (caveolin 1)
- NR1H2 (nuclear receptor subfamily 1 group H member 2)
- FABP3 (fatty acid binding protein 3)
- ACSM3 (acyl-CoA synthetase medium chain family member 3)
- GPIHBP1 (glycosylphosphatidylinositol anchored high density lipoprotein binding protein 1)
- PLA2G10 (phospholipase A2 group X)
- XBP1 (X-box binding protein 1)
- TMEM97 (transmembrane protein 97)
- ABCB11 (ATP binding cassette subfamily B member 11)
- NFE2L1 (NFE2 like bZIP transcription factor 1)
- SIRT1 (sirtuin 1)
- APOB (apolipoprotein B)
- CYP7B1 (cytochrome P450 family 7 subfamily B member 1)
- APOA1 (apolipoprotein A1)
- FGFR4 (fibroblast growth factor receptor 4)
- ABCD1 (ATP binding cassette subfamily D member 1)
- LIPG (lipase G, endothelial type)
- CD24 (CD24 molecule)
- PNLIP (pancreatic lipase)
- LIPC (lipase C, hepatic type)
- CETP (cholesteryl ester transfer protein)
- ACOX1 (acyl-CoA oxidase 1)
- NR1D1 (nuclear receptor subfamily 1 group D member 1)
- PNLIPRP3 (pancreatic lipase related protein 3)
- LPL (lipoprotein lipase)
- LCAT (lecithin-cholesterol acyltransferase)
- APOC2 (apolipoprotein C2)
- HSDL2 (hydroxysteroid dehydrogenase like 2)
- MALL (mal, T cell differentiation protein like)
- ABCG1 (ATP binding cassette subfamily G member 1)
- ABCA1 (ATP binding cassette subfamily A member 1)
- DISP3 (dispatched RND transporter family member 3)
- DGAT2 (diacylglycerol O-acyltransferase 2)
- EHD1 (EH domain containing 1)
- APOE (apolipoprotein E)
- LDAH (lipid droplet associated hydrolase)
- INSIG1 (insulin induced gene 1)
- TSKU (tsukushi, small leucine rich proteoglycan)
- APOA5 (apolipoprotein A5)
- ABCG5 (ATP binding cassette subfamily G member 5)
- PLA2G12B (phospholipase A2 group XIIB)
- APOC3 (apolipoprotein C3)
- ABCA2 (ATP binding cassette subfamily A member 2)
- PNLIPRP2 (pancreatic lipase related protein 2 (gene/pseudogene))
- LAMTOR1 (late endosomal/lysosomal adaptor, MAPK and MTOR activator 1)
- ACSM1 (acyl-CoA synthetase medium chain family member 1)
- CNBP (CCHC-type zinc finger nucleic acid binding protein)
- RALY (RALY heterogeneous nuclear ribonucleoprotein)
- CYP39A1 (cytochrome P450 family 39 subfamily A member 1)
- NPC2 (NPC intracellular cholesterol transporter 2)
- MTTP (microsomal triglyceride transfer protein)
- CYP7A1 (cytochrome P450 family 7 subfamily A member 1)
- HNF1A (HNF1 homeobox A)
- CAV3 (caveolin 3)
- PCSK9 (proprotein convertase subtilisin/kexin type 9)
- LIMA1 (LIM domain and actin binding 1)
- LDLR (low density lipoprotein receptor)
- CES1 (carboxylesterase 1)
- NR1H3 (nuclear receptor subfamily 1 group H member 3)
- HDAC9 (histone deacetylase 9)
- SOAT1 (sterol O-acyltransferase 1)
- ANGPTL3 (angiopoietin like 3)
- ABCG4 (ATP binding cassette subfamily G member 4)
- AKR1C1 (aldo-keto reductase family 1 member C1)
- LDLRAP1 (low density lipoprotein receptor adaptor protein 1)
- SOAT2 (sterol O-acyltransferase 2)
- EPHX2 (epoxide hydrolase 2)
- GRAMD1B (GRAM domain containing 1B)
- ABCG8 (ATP binding cassette subfamily G member 8)
- TTC39B (tetratricopeptide repeat domain 39B)
- ABCA5 (ATP binding cassette subfamily A member 5)
- SCARB1 (scavenger receptor class B member 1)
- LRP5 (LDL receptor related protein 5)
- APOA4 (apolipoprotein A4)
- MINAR2 (membrane integral NOTCH2 associated receptor 2)
- NPC1L1 (NPC1 like intracellular cholesterol transporter 1)
- IL18 (interleukin 18)
- RORA (RAR related orphan receptor A)
- APOA2 (apolipoprotein A2)
